developmental and epileptic encephalopathy 87
Xenopus laevis, Alliance of Genome Resources disease annotations

A developmental and epileptic encephalopathy characterized by global developmental delay, severely impaired motor and cognitive development, hypotonia, and onset of frequent refractory seizures or infantile spasms between 6 and 15 months of age that has material basis in heterozygous mutation in the CDK19 gene on chromosome 6q21.

Identifier: DOID:0112221
Synonyms: DEE87; early infantile epileptic encephalopathy 87; EIEE87
Parent terms: is a early infantile epileptic encephalopathy; is a autosomal dominant disease; is a developmental and epileptic encephalopathy
Evidence codes: IEA electronic annotation

Associated genes (2):
- cdk19.L (cyclin-dependent kinase 19 L homeolog): implicated via orthology, IEA based on CDK19 (Hsa)
- cdk19.S (cyclin-dependent kinase 19 S homeolog): implicated via orthology, IEA based on CDK19 (Hsa)
